# LEMD1-DT

Organism: Homo sapiens
Source: Enrichr library lncHUB lncRNA Co-Expression
Set type: genes whose expression correlates most with the named gene across public RNA-seq samples
Resource: https://amp.pharm.mssm.edu/lnchub/

Genes (100):
- AGBL5 (AGBL carboxypeptidase 5)
- BLACAT1 (BLACAT1 overlapping LEMD1 locus)
- CBX2 (chromobox 2)
- CHERP (calcium homeostasis endoplasmic reticulum protein)
- CLDN6 (claudin 6)
- CMTM7 (CKLF like MARVEL transmembrane domain containing 7)
- COL26A1 (collagen type XXVI alpha 1 chain)
- CTXN1 (cortexin 1)
- DBN1 (drebrin 1)
- DCAF15 (DDB1 and CUL4 associated factor 15)
- DNMT3A (DNA methyltransferase 3 alpha)
- EHMT2 (euchromatic histone lysine methyltransferase 2)
- EMX2 (empty spiracles homeobox 2)
- ERF (ETS2 repressor factor)
- FAM171A2 (family with sequence similarity 171 member A2)
- FAM181A (family with sequence similarity 181 member A)
- FAM90A1 (family with sequence similarity 90 member A1)
- FBN3 (fibrillin 3)
- FGF17 (fibroblast growth factor 17)
- FGF18 (fibroblast growth factor 18)
- FGFRL1 (fibroblast growth factor receptor like 1)
- FIGNL2 (fidgetin like 2)
- FOXP4 (forkhead box P4)
- FZD2 (frizzled class receptor 2)
- FZD3 (frizzled class receptor 3)
- GPR39 (G protein-coupled receptor 39)
- HAPLN3 (hyaluronan and proteoglycan link protein 3)
- IRF2BPL (interferon regulatory factor 2 binding protein like)
- ISYNA1 (inositol-3-phosphate synthase 1)
- KCNK15 (potassium two pore domain channel subfamily K member 15)
- KLHL14 (kelch like family member 14)
- LDB1 (LIM domain binding 1)
- LEMD1 (LEM domain containing 1)
- LGR6 (leucine rich repeat containing G protein-coupled receptor 6)
- LHX1 (LIM homeobox 1)
- LIPT2 (lipoyl(octanoyl) transferase 2)
- LRRC61 (leucine rich repeat containing 61)
- LRRTM1 (leucine rich repeat transmembrane neuronal 1)
- LSM2 (LSM2 homolog, U6 small nuclear RNA and mRNA degradation associated)
- LYPD1 (LY6/PLAUR domain containing 1)
- LYPD6B (LY6/PLAUR domain containing 6B)
- M1AP (meiosis 1 associated protein)
- MACROH2A2 (macroH2A.2 histone)
- MAP1S (microtubule associated protein 1S)
- MDK (midkine)
- MEIS1 (Meis homeobox 1)
- MEX3A (mex-3 RNA binding family member A)
- MFAP2 (microfibril associated protein 2)
- MRPL3 (mitochondrial ribosomal protein L3)
- MSI1 (musashi RNA binding protein 1)
- MYCN (MYCN proto-oncogene, bHLH transcription factor)
- NACC1 (nucleus accumbens associated 1)
- NR2F6 (nuclear receptor subfamily 2 group F member 6)
- OST4 (oligosaccharyltransferase complex subunit 4, non-catalytic)
- OTUB1 (OTU deubiquitinase, ubiquitin aldehyde binding 1)
- PBX2 (PBX homeobox 2)
- PLEKHG4B (pleckstrin homology and RhoGEF domain containing G4B)
- RBM38 (RNA binding motif protein 38)
- RCN2 (reticulocalbin 2)
- RFX1 (regulatory factor X1)
- RPS10 (ribosomal protein S10)
- RPS10-NUDT3 (RPS10-NUDT3 readthrough)
- RPS27A (ribosomal protein S27a)
- RPS7 (ribosomal protein S7)
- SAMD1 (sterile alpha motif domain containing 1)
- SBK1 (SH3 domain binding kinase 1)
- SINHCAF (SIN3-HDAC complex associated factor)
- SMARCA4 (SWI/SNF related BAF chromatin remodeling complex subunit ATPase 4)
- SNRPE (small nuclear ribonucleoprotein polypeptide E)
- SOX12 (SRY-box transcription factor 12)
- SOX17 (SRY-box transcription factor 17)
- SPINDOC (spindlin interactor and repressor of chromatin binding)
- SPON1 (spondin 1)
- SSBP3 (single stranded DNA binding protein 3)
- TCF7L1 (transcription factor 7 like 1)
- TEAD2 (TEA domain transcription factor 2)
- TGIF2 (TGFB induced factor homeobox 2)
- THAP8 (THAP domain containing 8)
- TMEFF1 (transmembrane protein with EGF like and two follistatin like domains 1)
- TMEM221 (transmembrane protein 221)
- TUBB (tubulin beta class I)
- UBE2E3 (ubiquitin conjugating enzyme E2 E3)
- VPS72 (vacuolar protein sorting 72 homolog)
- WNT6 (Wnt family member 6)
- WT1 (WT1 transcription factor)
- XXYLT1 (xyloside xylosyltransferase 1)
- ZBTB12 (zinc finger and BTB domain containing 12)
- ZBTB39 (zinc finger and BTB domain containing 39)
- ZBTB8B (zinc finger and BTB domain containing 8B)
- ZMYM3 (zinc finger MYM-type containing 3)
- ZNF384 (zinc finger protein 384)
- ZNF467 (zinc finger protein 467)
- ZNF48 (zinc finger protein 48)
- ZNF496 (zinc finger protein 496)
- ZNF503 (zinc finger protein 503)
- ZNF579 (zinc finger protein 579)
- ZNF695 (zinc finger protein 695)
- ZNF738 (zinc finger protein 738)
- ZNF93 (zinc finger protein 93)
- ZSWIM4 (zinc finger SWIM-type containing 4)
